formaldehyde catabolic process
Xenopus laevis, Gene Ontology annotations

The chemical reactions and pathways resulting in the breakdown of formaldehyde (methanal, H2C=O), the simplest aldehyde.

Identifier: GO:0046294
Synonyms: formaldehyde breakdown; formaldehyde catabolism; formaldehyde degradation; methanal catabolic process; methanal catabolism
Parent terms: is a small molecule catabolic process; is a aldehyde catabolic process; is a formaldehyde metabolic process; is a cellular detoxification of aldehyde
Aspect: biological process
Evidence codes: IEA electronic annotation

Genes annotated directly (3):
- adh5.L (alcohol dehydrogenase 5 (class III), chi polypeptide L homeolog): acts upstream of or within, IEA
- esd.L (esterase D L homeolog): acts upstream of or within, IEA
- esd.S (esterase D S homeolog): acts upstream of or within, IEA
